Organism: Rattus norvegicus
Source: Gene Ontology annotations
Aspect: molecular function
Evidence codes: IEA electronic annotation; ISO sequence orthology

Genes annotated directly (2):
- Tap2 (transporter 2, ATP binding cassette subfamily B member): enables, IEA
- Marchf1 (membrane associated ring-CH-type finger 1): enables, ISO

Further genes annotated to more specific terms (27):
- Atp5f1a (ATP synthase F1 subunit alpha)
- Atp5f1b (ATP synthase F1 subunit beta)
- Bcap31 (B-cell receptor-associated protein 31)
- Cd244l1 (CD244 molecule like 1)
- Cd4 (Cd4 molecule)
- Cd74 (CD74 molecule)
- Cd81 (Cd81 molecule)
- Cd8b (CD8 subunit beta)
- Col2a1 (collagen type II alpha 1 chain)
- Cyrib (CYFIP related Rac1 interactor B)
- Derl1 (derlin 1)
- Fcrl6 (Fc receptor-like 6)
- Klrd1 (killer cell lectin like receptor D1)
- Klrk1 (killer cell lectin like receptor K1)
- Lag3 (lymphocyte activating 3)
- Marchf8 (membrane associated ring-CH-type finger 8)
- Mfsd6 (major facilitator superfamily domain containing 6)
- Pdia3 (protein disulfide isomerase family A, member 3)
- Pilrb1 (paired immunoglobin-like type 2 receptor beta 1)
- RT1-A2 (RT1 class Ia, locus A2)
- Tap1 (transporter 1, ATP binding cassette subfamily B member)
- Tubb3 (tubulin, beta 3 class III)
- Tubb4a (tubulin, beta 4A class IVa)
- Tubb4b (tubulin, beta 4B class IVb)
- Tubb5 (tubulin, beta 5 class I)
- Tubb6 (tubulin, beta 6 class V)
- Vcp (valosin-containing protein)

GO term: MHC protein binding
Binding to a major histocompatibility complex molecule; a set of molecules displayed on cell surfaces that are responsible for lymphocyte recognition and antigen presentation.
Identifier: GO:0042287
Synonyms: major histocompatibility complex binding
Parent terms: is a signaling receptor binding
Child terms with annotated genes: MHC class Ib protein binding (4); MHC class I protein binding (19); MHC class II protein binding (7)
